Transcription factor: ZNF80 (zinc finger protein 80)
Species: Homo sapiens
Database: ChEA3 tissue library, lung
Content: genes co-expressed with the factor in samples of this tissue

Co-expressed genes (300):
ARHGAP15, PPP2R2B, SCML4, CLEC2D, FCRL3, PYHIN1, SH2D1A, SKAP1, STK4, GPR171, LCK, SP140, SLFN12L, SEPTIN1, PVRIG, KLRK1, PSTPIP1, KLRD1, RAC2, TIGIT, CD96, SAMD3, CD3E, IKZF3, GPR174,
GZMM, CRTAM, STAT4, HCST, MAP4K1, TRAC, CCL4, LY9, TRGC2, CD8A, CD48, NKG7, RP11-75L1.2, LEPROTL1, GZMH, LAG3, APOBEC3G, TOMM20P2, CCL5, ZAP70, CTSW, TRBC2, ZNF831, SASH3, HERPUD2,
IL21R, PTPN7, SH2D2A, KLRG1, SNX20, PTPRCAP, TRBC1, TRAT1, CD3G, CORO1A, TRAF3IP3, FCMR, ANKRD44, PRKCQ, PTPN22, IPCEF1, CD37, CD27, LIME1, ABCD2, PTPRC, CD8B, ADGRG5, AL078584.1, CD2,
KLRC4-KLRK1, APOBEC3H, CAMK4, ACAP1, JAK3, STK17B, APBB1IP, ARHGAP25, KLRC4, LAT, CD84, TRGV2, ABI3, ARHGAP9, RHOH, SLAMF7, ITGA4, PDCD1, GNG2, BCL11B, GZMB, DENND2D, MCOLN2, APOBEC3C, TBC1D10C,
RNF125, P2RY10, SLA, JAKMIP1, EOMES, RASAL3, RP4-583P15.14, PTPN4, IFITM1, GIMAP7, RP11-23J18.1, IFNG, THEMIS, EVI2A, AOAH, PARP8, UBASH3A, RCSD1, ICAM3, DEF6, CD3D, RINL, SELPLG, CYFIP2, TMEM229B,
ITK, TRBV7-9, MATK, ITGB7, IKZF1, GIMAP4, SIT1, GZMA, SIDT1, FYB1, PRF1, ARHGDIB, FTH1P22, PRKCH, DENND1C, ITGAL, ITGAE, CD200R1, GPR18, CD69, CRLF3, NFATC2, CBLB, ARPC2, CDC42SE2,
PTGDR, CXCR6, ARRDC5, GAB3, GVINP1, ARAP2, RP11-705C15.2, CXCR4, LSP1, NCR3, TRAV38-2DV8, PATL2, C16orf54, CST7, SPN, SIRPG, TNFRSF9, CXCR3, FCRL6, CEP85L, ANTXRLP1, GBP5, PRKACB, TRAV17, PDE3B,
GNGT2, FASLG, TRGV8, MBP, TRAV12-1, PPP2R5C, IL2RB, IL16, CD247, ITM2A, AC013264.1, KLRC2, PEBP1P3, TESPA1, INPP5D, CCL4L2, LIMD2, SLA2, PRDM1, DUSP2, GZMK, KLHL28, APOBEC3D, OXNAD1, GIMAP1-GIMAP5,
TMSB4XP4, ARHGEF3, CD244, NLRC3, CD5, TRGV5, PLAAT4, TRAV8-3, SP110, NELL2, CTD-2017C7.3, TRGC1, SP100, CARINH, AGAP2, TRGV10, GPR65, UCP2, FGD3, IGHV1OR15-1, RP11-294C11.4, TRAV25, PSMB9, GIMAP1, GABPB1,
TNFSF8, RASGRP1, LAX1, ELMO1, GIMAP2, ZNF683, CTC-432M15.3, MYO1G, FYN, IL2RG, TRAV35, FAM231D, ARHGAP30, TRBV6-1, IL27RA, IL10RA, TRGV4, ELF1, TRAV9-2, PSMB10, PIK3IP1, CCR5, CH17-472G23.2, HCLS1, TAGAP,
TAPBP, PLCXD2, FRG1HP, EVI2B, TBX21, WNT1, HNRNPA1P34, PSMB8, TRGV7, EMB, SNAI3, RP11-217O12.1, TOX, RGS1, LINS1, PIK3CG, RASSF1, TRBV18, BTN3A2, PTGER2, CASP8, RUNX3, SEPTIN6, KLRC1, TAP1,
RCAN3, C9orf78, TRAV12-2, IL32, WIPF1, TNIP3, PCED1B, GMFG, TRAV26-1, GPR25, IGFLR1, BIN2, CTD-2021K4.1, LCP1, RESF1, RGS14, CD6, SP4, ARHGAP45, CD28, TRAV14DV4, ZFYVE28, RP11-16E23.4, TRAV36DV7, TRAV4
